Relations of Homo sapiens GTF2F1 in MSigDB transcription factor motif sets, through Pathway Commons

GTF2F1 has its expression controlled by ATF3; E4F1; NRF1.